# HIPK2 (homeodomain interacting protein kinase 2)

Organism: Homo sapiens
Source: KEA3, GTEx.coexp library
Content: genes co-expressed with the kinase across GTEx samples

Co-expressed genes (300):
ABCA2, ABCG2, ACBD5, ADARB2, ADORA1, AGAP1, AIF1L, AMER2, AMZ1, ANKIB1, ANKRD40, ANKS1B, ANLN, ANO4, APLP1, ARHGEF26-AS1, ASB1, ASIC1, ASPA, ASPHD1, ATG4C, B3GAT1, B3GAT2, BAALC, BCAN,
BCAS1, BDNF-AS, C10orf90, C12orf76, C18orf32, C1orf122, C1QL1, C22orf46P, CADM2, CARNS1, CCDC88A, CCP110, CDH20, CDK19, CDK2AP1, CENPB, CERCAM, CLDND1, CLIP2, CNDP1, CNP, CNTN2, CNTNAP4, COBL, COLGALT2,
CPB2-AS1, CRB2, CSAG1, CSPG5, CTNNA3, CTNND2, DAAM2, DBNDD2, DBX2, DCLK2, DENND5A, DIPK1C, DLL3, DNER, DOHH, DPYSL2, DSCAM, DSCAML1, DTNA, DYNC1LI2, ENHO, ENOPH1, ERBIN, ERMN, FAHD2CP,
FAM107A, FAM149B1, FAM168A, FAM171A1, FAM181B, FAM219A, FBXO2, FBXW11, FBXW4, FEZ1, FGF1, FMNL2, FOXO4, FRMD5, GAB2, GABRG1, GAREM2, GCSH, GDF1, GDF11, GET1, GMFB, GNAO1, GOLGA7, GPM6B,
GPR37, GPR37L1, GPR62, GPR85, GPRC5B, GRID1, GRIK4, GRM3, HCN2, HDAC11, HDAC2-AS2, HDDC2, HDHD2, HEPACAM, HMX1, IGIP, IL17D, ITPK1, KCNH8, KCNIP1, KCNJ10, KCNK10, KIAA0930, KIF1C, KIF5B,
KIF6, KLHL2, KLHL32, KLHL5, LACC1, LANCL1, LDLRAD4, LGI3, LHFPL3, LHPP, LINC00237, LINC00320, LINC00486, LINC00639, LINC00641, LINC01102, LINC01114, LINC01285, LINC01299, LINC01608, LINC01630, LINC01792, LINC01877, LINC03122, LIX1,
LLGL1, LPAR1, LRRC4B, LUZP2, MAG, MAGI2, MAP4, MAP4K4, MAP7, MARCKSL1, MBP, MDGA2, MED29, MEGF10, METRN, MID1IP1, MIR9-1HG, MIR9-2HG, MLC1, MMD2, MOBP, MOG, MRPS14, MT3, MTSS2,
MTURN, MVB12B, NACAD, NACC2, NCAM1, NCAM2, NDRG2, NIFK-AS1, NIPA1, NIPAL3, NKAIN2, NKAIN4, NKX2-2, NKX6-2, NLGN3, NORAD, NPAS3, NTM-AS1, NUDT3, OBI1-AS1, OLIG1, OLIG2, OMG, OPALIN, PAAF1,
PACS2, PAIP2B, PANTR1, PAQR6, PAQR8, PCDH15, PCDH9, PCYT1B, PDE6B, PEA15, PEX5L, PHACTR3, PHLPP1, PHYHIPL, PIP4K2A, PKP4, PLEKHB1, PLP1, PLPPR1, PMP2, POGK, POU3F2, POU3F3, PPP2CB, PPP2R2B,
PPP2R2C, PRR18, PRTFDC1, PSD2, PSG8-AS1, PSRC1, PTP4A2, PTPN11, PTPRZ1, QDPR, QKI, QTMAN, RAB11FIP4, RAB40B, RABEP1, RAP2A, RFTN2, RNF141, RNF220, ROM1, SAP18, SCD5, SEC14L5, SEC62, SEPTIN4,
SEPTIN7, SEPTIN8, SERINC1, SH3GL3, SHTN1, SIRT2, SLAIN1, SLC24A2, SLC25A18, SLC44A1, SLC48A1, SLC6A1, SLCO1A2, SOX2, SOX8, SPOCK3, SRP14-DT, STMN4, SYNJ2, TBCB, TCEAL7, TMEFF1, TMEFF2, TMEM144, TMEM151A,
TMEM229A, TMEM235, TMEM278, TNR, TP53INP2, TPPP, TRIM2, TRIM41, TSC22D4, TSR2, TTYH1, TTYH2, TULP4, USP46, VSTM2B, VXN, WASF3, WDFY3-AS2, WNK1, YWHAE, ZCCHC24, ZCRB1, ZEB2, ZNF664, ZNF853
